# Genomic Instability

Organism: Homo sapiens
Source: miEAA, miRWalk Diseases mature

microRNAs (5):
- hsa-miR-21-5p
- hsa-miR-223-3p
- hsa-miR-25-3p
- hsa-miR-505-3p
- hsa-miR-7-5p
